# Smooth muscle cell, Endometrium

Organism: Homo sapiens
Source: CellMarker 2.0
Tissue: Endometrium
Condition: normal

Marker genes (1):
- CNN1 (calponin 1): experiment (PMID 33685511)

Cell Ontology: CL:0000192
Papers: Single-cell transcriptomic analysis of eutopic endometrium and ectopic lesions of adenomyosis. Cell & bioscience 2021 (PMID 33685511)
